Organism: Mus musculus
Source: MSigDB 2026.2.Mm, Mammalian Phenotype Ontology

Members (32):
- Abca3 (ATP-binding cassette, sub-family A member 3)
- Abcg1 (ATP binding cassette subfamily G member 1)
- Pthlh (parathyroid hormone-like peptide)
- Foxf1 (forkhead box F1)
- Ndst1 (N-deacetylase/N-sulfotransferase (heparan glucosaminyl) 1)
- Abca12 (ATP-binding cassette, sub-family A member 12)
- Tmem38b (transmembrane protein 38B)
- Prop1 (paired like homeodomain factor 1)
- Hoxa5 (homeobox A5)
- Rcn3 (reticulocalbin 3, EF-hand calcium binding domain)
- Cited2 (Cbp/p300-interacting transactivator, with Glu/Asp-rich carboxy-terminal domain, 2)
- Irx1 (Iroquois homeobox 1)
- Ptges3 (prostaglandin E synthase 3)
- Sftpd (surfactant associated protein D)
- Cebpa (CCAAT/enhancer binding protein alpha)
- Hopx (HOP homeobox)
- Cyp1a2 (cytochrome P450, family 1, subfamily a, polypeptide 2)
- Lyz2 (lysozyme 2)
- Ctsh (cathepsin H)
- Hspa5 (heat shock protein family A (Hsp70) member 5)
- Mcrip1 (MAPK regulated corepressor interacting protein 1)
- Nr3c1 (nuclear receptor subfamily 3, group C, member 1)
- Rab38 (RAB38, member RAS oncogene family)
- Sftpb (surfactant associated protein B)
- Pcnt (pericentrin (kendrin))
- Nos3 (nitric oxide synthase 3, endothelial cell)
- Hsd11b1 (hydroxysteroid 11-beta dehydrogenase 1)
- Epas1 (endothelial PAS domain protein 1)
- Lamp3 (lysosomal-associated membrane protein 3)
- Adgrf5 (adhesion G protein-coupled receptor F5)
- Fstl1 (follistatin-like 1)
- Nkx2-1 (NK2 homeobox 1)

Gene list: MP_ABNORMAL_SURFACTANT_SECRETION
anomaly in the production or release from pneumocytes of surfactant, a phospholipid present in the lungs that controls surface tension in the alveoli
Exact source: MP:0004780
